Organism: Homo sapiens
Source: miEAA, miRTarBase mature

microRNAs (68):
- hsa-miR-302b-5p
- hsa-miR-4662a-5p
- hsa-miR-4314
- hsa-miR-2681-5p
- hsa-miR-6809-3p
- hsa-miR-30a-5p
- hsa-miR-7157-5p
- hsa-miR-6833-3p
- hsa-miR-4684-5p
- hsa-miR-107
- hsa-miR-4676-5p
- hsa-miR-4310
- hsa-miR-4319
- hsa-miR-125b-5p
- hsa-miR-575
- hsa-miR-548c-3p
- hsa-miR-24-1-5p
- hsa-miR-224-3p
- hsa-miR-548t-5p
- hsa-miR-3908
- hsa-miR-548at-5p
- hsa-miR-29a-5p
- hsa-miR-24-2-5p
- hsa-miR-6861-5p
- hsa-miR-668-3p
- hsa-miR-4468
- hsa-miR-548az-5p
- hsa-miR-6891-3p
- hsa-miR-634
- hsa-miR-3663-5p
- hsa-miR-6776-5p
- hsa-miR-5011-3p
- hsa-miR-6757-3p
- hsa-miR-580-5p
- hsa-miR-6892-5p
- hsa-miR-103a-3p
- hsa-miR-492
- hsa-miR-4672
- hsa-miR-370-3p
- hsa-miR-6858-3p
- hsa-miR-3920
- hsa-miR-670-5p
- hsa-miR-125a-5p
- hsa-miR-23b-3p
- hsa-miR-520f-5p
- hsa-miR-203a-3p
- hsa-miR-483-3p
- hsa-miR-383-3p
- hsa-miR-5579-5p
- hsa-miR-646
- hsa-let-7b-5p
- hsa-miR-4704-3p
- hsa-miR-6768-5p
- hsa-miR-627-3p
- hsa-miR-216b-3p
- hsa-miR-522-3p
- hsa-miR-587
- hsa-miR-150-3p
- hsa-miR-1225-5p
- hsa-miR-345-3p
- hsa-miR-124-3p
- hsa-miR-6893-3p
- hsa-miR-302d-5p
- hsa-miR-4732-3p
- hsa-miR-17-5p
- hsa-miR-4768-5p
- hsa-miR-548n
- hsa-miR-6072

microRNA set: DHX33
